Angiomyolipoma
Homo sapiens, Harmonizome dataset DisGeNET Gene-Disease Associations

A cell type benign neoplasm that from perivascular epithelioid cells. (Human Disease Ontology, DOID_3314)

Link: https://www.disgenet.org/browser/0/1/0/C0206633
Set type: disease
Association: gene-disease associations curated from genetic association studies
Measurement: genetic association by data aggregation from genome-wide association and other genetic association studies

Genes (50):
- ABO (ABO, alpha 1-3-N-acetylgalactosaminyltransferase and alpha 1-3-galactosyltransferase)
- ACTB (actin beta)
- ANXA6 (annexin A6)
- ARID1B (AT-rich interaction domain 1B)
- BRAF (B-Raf proto-oncogene, serine/threonine kinase)
- CCDC91 (coiled-coil domain containing 91)
- CD274 (CD274 molecule)
- CD68 (CD68 molecule)
- CDKL2 (cyclin dependent kinase like 2)
- CDKN2A (cyclin dependent kinase inhibitor 2A)
- CHL1 (cell adhesion molecule L1 like)
- CSPG4 (chondroitin sulfate proteoglycan 4)
- CTNNB1 (catenin beta 1)
- EGFR (epidermal growth factor receptor)
- IFIT1 (interferon induced protein with tetratricopeptide repeats 1)
- IFNG (interferon gamma)
- IGF1 (insulin like growth factor 1)
- KIT (KIT proto-oncogene, receptor tyrosine kinase)
- LGALS3 (galectin 3)
- MDM2 (MDM2 proto-oncogene)
- MELTF (melanotransferrin)
- MEN1 (menin 1)
- MITF (melanocyte inducing transcription factor)
- MLANA (melan-A)
- MTOR (mechanistic target of rapamycin kinase)
- NOTCH1 (notch receptor 1)
- NOX4 (NADPH oxidase 4)
- OGG1 (8-oxoguanine DNA glycosylase)
- PDGFC (platelet derived growth factor C)
- PKD1 (polycystin 1, transient receptor potential channel interacting)
- PLAU (plasminogen activator, urokinase)
- PMEL (premelanosome protein)
- PPARG (peroxisome proliferator activated receptor gamma)
- PSMC1 (proteasome 26S subunit, ATPase 1)
- PTEN (phosphatase and tensin homolog)
- PTHLH (parathyroid hormone like hormone)
- RPS6 (ribosomal protein S6)
- RPS6KB1 (ribosomal protein S6 kinase B1)
- RTL1 (retrotransposon Gag like 1)
- SLC12A3 (solute carrier family 12 member 3)
- SMUG1 (single-strand-selective monofunctional uracil-DNA glycosylase 1)
- TESC (tescalcin)
- TP53 (tumor protein p53)
- TSC1 (TSC complex subunit 1)
- TSC2 (TSC complex subunit 2)
- TYR (tyrosinase)
- UBASH3B (ubiquitin associated and SH3 domain containing B)
- VEGFA (vascular endothelial growth factor A)
- VEGFD (vascular endothelial growth factor D)
- VIM (vimentin)
